GO term: negative regulation of proteasomal protein catabolic process
Species: Macaca mulatta
Database: Gene Ontology annotations
Description: Any process that stops, prevents or reduces the frequency, rate or extent of proteasomal protein catabolic process.
Identifier: GO:1901799
Synonyms: down regulation of proteasomal protein catabolic process; down regulation of proteasome-mediated protein catabolic process; down regulation of proteasome-mediated protein catabolism; down-regulation of proteasomal protein catabolic process; down-regulation of proteasome-mediated protein catabolic process; down-regulation of proteasome-mediated protein catabolism
Parent terms: is a negative regulation of protein catabolic process; is a regulation of proteasomal protein catabolic process
Regulates: negatively regulates proteasomal protein catabolic process
Child terms with annotated genes: negative regulation of proteasomal ubiquitin-dependent protein catabolic process (34); negative regulation of ERAD pathway (7)
Aspect: biological process
Evidence codes: IBA biological aspect of ancestor; IEA electronic annotation

Genes annotated directly (2):
- OPHN1 (oligophrenin 1): involved in, IBA; IEA
- PSMF1 (proteasome inhibitor subunit 1): involved in, IEA; IBA

Genes annotated directly: involved in, IEA (6):
- MARCHF7 (membrane associated ring-CH-type finger 7)
- PRKCG (protein kinase C gamma)
- LAMP3 (lysosomal associated membrane protein 3)
- GABARAPL2 (GABA type A receptor associated protein like 2)
- ALAD (aminolevulinate dehydratase)
- HSP90AB1 (heat shock protein 90 alpha family class B member 1)

Further genes annotated to more specific terms (39):
UBXN2A, GIPC1, TLK2, USP5, NOP53, PHF20L1, MAP1A, CSNK2A2, USP25, UBXN1, FBXO32, HFE, SVIP, SGTA, UCHL5, TTC36, USP38, CCAR2, OGT, RPP21, USP7, KAT2A, DDRGK1, BAG5, USP26,
STYX, EIF3H, CAMLG, USP9X, FHIT, TRIM39, WAC, CBX4, USP14, N4BP1, BAG6, KLHL40, AQP11, STK33
